# notum development

Organism: Drosophila melanogaster
Source: Gene Ontology annotations
Aspect: biological process
Evidence codes: IMP mutant phenotype

The process whose specific outcome is the progression of the dorsal part of the body over time, from its formation to the mature structure.

Genes annotated directly (4):
- CG32301 (uncharacterized protein): involved in, IMP PMID:21164016
- Egfr (Epidermal growth factor receptor): involved in, IMP PMID:10995384
- vn (vein): involved in, IMP PMID:10995384
- eyg (eyegone): involved in, IMP PMID:18639538

Further genes annotated to more specific terms (5):
CG31406, scaf, Socs36E, spdi, Tak1

Identifier: GO:0007477
Parent terms: is a animal gross anatomical part developmental process; part of wing disc development
Child terms with annotated genes: notum morphogenesis (5)
